Organism: Homo sapiens
Source: DSigDB
Evidence: kinase inhibitor profiling, LINCS panel

Targets (65):
- HIPK1 (homeodomain interacting protein kinase 1): 8.9% of control activity at 10uM
- HIPK2 (homeodomain interacting protein kinase 2): 15.0% of control activity at 10uM
- HIPK4 (homeodomain interacting protein kinase 4): 12.0% of control activity at 10uM
- PLK4 (polo like kinase 4): 15.0% of control activity at 10uM
- NEK7 (NIMA related kinase 7): 2.2% of control activity at 10uM
- PRP4K (pre-mRNA processing factor kinase PRP4K): 8.0% of control activity at 10uM
- MAPK15 (mitogen-activated protein kinase 15): 0.3% of control activity at 10uM
- IKBKE (inhibitor of nuclear factor kappa B kinase subunit epsilon): 5.2% of control activity at 10uM
- MAP4K1 (mitogen-activated protein kinase kinase kinase kinase 1): 11.0% of control activity at 10uM
- BMP2K (BMP2 inducible kinase): 0.8% of control activity at 10uM
- CAMK2B (calcium/calmodulin dependent protein kinase II beta): 14.0% of control activity at 10uM
- TYK2 (tyrosine kinase 2): 0.3% of control activity at 10uM
- PDGFRB (platelet derived growth factor receptor beta): 2.2% of control activity at 10uM
- MAPKAPK5 (MAPK activated protein kinase 5): 4.4% of control activity at 10uM
- AAK1 (AP2 associated kinase 1): 3.9% of control activity at 10uM
- NUAK2 (NUAK family kinase 2): 8.9% of control activity at 10uM
- NEK3 (NIMA related kinase 3): 0.6% of control activity at 10uM
- MAP3K19 (mitogen-activated protein kinase kinase kinase 19): 1.7% of control activity at 10uM
- DAPK3 (death associated protein kinase 3): 11.0% of control activity at 10uM
- STK17B (serine/threonine kinase 17b): 2.6% of control activity at 10uM
- DAPK1 (death associated protein kinase 1): 7.0% of control activity at 10uM
- FLT3 (fms related receptor tyrosine kinase 3): 12.0% of control activity at 10uM; 6.3% of control activity at 10uM; 2.2% of control activity at 10uM; 11.0% of control activity at 10uM
- BMPR1B (bone morphogenetic protein receptor type 1B): 3.6% of control activity at 10uM
- BUB1 (BUB1 mitotic checkpoint serine/threonine kinase): 3.5% of control activity at 10uM
- STK17A (serine/threonine kinase 17a): 0.2% of control activity at 10uM
- EIF2AK4 (eukaryotic translation initiation factor 2 alpha kinase 4): 1.2% of control activity at 10uM
- GAK (cyclin G associated kinase): 3.4% of control activity at 10uM
- IKBKB (inhibitor of nuclear factor kappa B kinase subunit beta): 0.2% of control activity at 10uM
- CSNK2A2 (casein kinase 2 alpha 2): 6.2% of control activity at 10uM
- GRK4 (G protein-coupled receptor kinase 4): 10.0% of control activity at 10uM
- MAPK10 (mitogen-activated protein kinase 10): 2.4% of control activity at 10uM
- SRPK1 (SRSF protein kinase 1): 1.6% of control activity at 10uM
- DCLK3 (doublecortin like kinase 3): 0.5% of control activity at 10uM
- NEK6 (NIMA related kinase 6): 6.2% of control activity at 10uM
- CLK1 (CDC like kinase 1): 9.6% of control activity at 10uM
- AURKA (aurora kinase A): 12.0% of control activity at 10uM
- IRAK1 (interleukin 1 receptor associated kinase 1): 1.3% of control activity at 10uM
- CDK4 (cyclin dependent kinase 4): 13.0% of control activity at 10uM
- ROCK2 (Rho associated coiled-coil containing protein kinase 2): 0.7% of control activity at 10uM
- ULK3 (unc-51 like kinase 3): 0.3% of control activity at 10uM
- JAK3 (Janus kinase 3): 0.3% of control activity at 10uM
- CDK7 (cyclin dependent kinase 7): 3.8% of control activity at 10uM
- CIT (citron rho-interacting serine/threonine kinase): 0.4% of control activity at 10uM
- CLK4 (CDC like kinase 4): 15.0% of control activity at 10uM
- PIK3CG (phosphatidylinositol-4,5-bisphosphate 3-kinase catalytic subunit gamma): 2.4% of control activity at 10uM
- JAK2 (Janus kinase 2): 0.1% of control activity at 10uM
- MYLK4 (myosin light chain kinase family member 4): 0.0% of control activity at 10uM
- RIOK1 (RIO kinase 1): 1.0% of control activity at 10uM
- CLK2 (CDC like kinase 2): 7.4% of control activity at 10uM
- RPS6KA5 (ribosomal protein S6 kinase A5): 9.3% of control activity at 10uM
- TBK1 (TANK binding kinase 1): 10.0% of control activity at 10uM
- ABL1 (ABL proto-oncogene 1, non-receptor tyrosine kinase): 6.2% of control activity at 10uM
- STK16 (serine/threonine kinase 16): 6.2% of control activity at 10uM
- ACVR1 (activin A receptor type 1): 1.0% of control activity at 10uM
- ROCK1 (Rho associated coiled-coil containing protein kinase 1): 2.9% of control activity at 10uM
- JAK1 (Janus kinase 1): 13.0% of control activity at 10uM
- MKNK2 (MAPK interacting serine/threonine kinase 2): 1.2% of control activity at 10uM
- MAPK8 (mitogen-activated protein kinase 8): 1.0% of control activity at 10uM
- NEK5 (NIMA related kinase 5): 2.4% of control activity at 10uM
- SIK2 (salt inducible kinase 2): 14.0% of control activity at 10uM
- RIOK3 (RIO kinase 3): 0.0% of control activity at 10uM
- CHUK (component of inhibitor of nuclear factor kappa B kinase complex): 0.0% of control activity at 10uM
- SGK1 (serum/glucocorticoid regulated kinase 1): 2.8% of control activity at 10uM
- NEK9 (NIMA related kinase 9): 9.4% of control activity at 10uM
- PLK3 (polo like kinase 3): 11.0% of control activity at 10uM

Compound: Momelotinib
